Gene list: esophagus
Species: Homo sapiens
Database: Harmonizome dataset HPA Tissue Protein Expression Profiles
Description: A muscular tube that in humans is about nine inches (23 centimeters) long and passes from the pharynx down the neck between the trachea and the spinal column and behind the left bronchus where it pierces the diaphragm slightly to the left of the middle line and joins the cardiac end of the stomach. (BRENDA Tissue and Enzyme Source Ontology, BTO_0000959)
Set type: tissue
Association: protein-tissue associations by differential expression of protein across tissues
Measurement: protein expression by immunohistochemistry

High expression (1798):
TNFSF15, PKMYT1, SOD3, CISD1, TENT5A, TSPOAP1, MORF4L1, ATMIN, BTNL9, MFAP3L, EPB41L4B, EHBP1, SLC41A2, BICDL1, GIGYF2, NUP85, GABRB2, CAV1, S100A16, C1orf216, LRRC74B, POLH, TTC21A, STN1, RASAL2,
ADORA3, TRERF1, TMEM134, EPHB3, DUT, PLEKHF2, RPS28, CAMTA1, ERO1A, APOL6, PI16, IGSF11, ZNF446, SYCE3, SLC25A32, PCSK7, SLC6A7, CA7, MAST4, DDB2, SLC7A2, DBNDD1, BRME1, KCTD18, FCRLB,
EIF3E, MIR3654, TEX13B, PAX3, ZNF750, GGA1, TEAD4, CLCA2, TFCP2L1, RPS3A, PGD, LRP2BP, CACNB4, RYBP, SIGLEC8, RERE, NOP16, PHF20, FRAT2, UMPS, TAF1D, ELK4, DCANP1, HELZ, PIP4K2C,
RAB10, LRMDA, SLC13A1, MGME1, RPS23, OGT, KIF27, OPA3, RABAC1, NXT2, FZD4, PHLDA1, COX8A, DSG3, TMEM107, LOXL1, DYNAP, BCAP29, TREX2, NVL, IGSF22, ITGA9, TGM1, LSM14B, SCUBE3,
PABPC1, SMIM18, NUAK2, OR10Z1, NOG, TIGD4, SMG7, MRTO4, HTR1F, TFPT, JADE1, NR1D2, G3BP1, STIM1, ZNF709, KANK2, NSFL1C, PRDM1, SURF2, MCPH1, PCGF5, OTUD6A, RPL13A, DEUP1, SOX15,
MIMS2, CCZ1, BBX, SH2D4B, RNASE9, CAMKK2, BCR, CCSER1, GMNC, SMIM29, RNPEP, LRRFIP2, LPAR5, PTHLH, EIF4EBP1, SH2B2, SVBP, TRAPPC1, MMP24, IL37, ZNF501, CMTR2, RPL7, FRMPD1, RACK1,
UBE2L6, GOLGA6L4, DDX47, RPS10, LMAN1L, NCOA7, DDX50, YARS2, IL1RN, RAC3, KRT2, ABCA10, ATP6V1C1, SEC13, SACK1H, SCAND1, NIPA1, PRXL2A, AGRP, IQUB, RPS10-NUDT3, RPL34, OCEL1, CDC6, OSER1,
SPANXA1, SPANXD, SPANXC, SPANXB1, LOC102725475, ANGPTL6, HSPB8, C11orf65, ATF7IP, HCRTR2, SGMS1, OBP2A, ZKSCAN7, BCL9, KRT4, MIDN, PADI1, ART4, TBX10, COL14A1, CDKAL1, USP7, TET3, SLC39A13, LINC01545,
TKTL2, ZBTB1, RSKR, ZNF629, KDR, CIT, WDR46, PLCL2, BORCS8, DNAJC15, CYSRT1, TTC21B, MTERF4, APOB, CNFN, RP9, PITX1, WDR5B, FAU, PTBP2, COP1, FGFR2, FBXL9P, BTAF1, TECR,
ALDH3A1, NOP53, COA7, RPTOR, STK40, C1orf210, CCDC127, ACER1, INTS4, GPBP1L1, PNMA3, TP53, RHBG, MBD2, SOX11, ALAS2, TRAM1, IFI27, NR1H2, FAM162A, LRRC18, OR52D1, GLIPR2, RANBP9, LTB4R2,
AUH, FAABTP, RPS3, HSPA14, IL3RA, PRF1, PRELID2, TOMM6, OR10C1, METAP1, ASCC1, CSTB, LONP2, ORM1, NDUFA6, CFAP157, CCND1, NSA2, NUTM1, CLEC4D, PI3, LOC101927144, GPR45, CFAP53, CRNN,
MRPL18, DICER1, ITGAD, CCDC28A, ASB15, CCNG2, EFEMP2, BATF2, ZNF677, STAT2, MFF, CCNJ, PNMA6A, MT-CO3, VPS4B, TBC1D10B, LYPD3, SPINK5, RHCG, POPDC3, CKMT1A, CKMT1B, C5orf63, COIL, MPHOSPH9,
A2ML1, ANO9, MTCL1, TRAPPC2L, NACC2, GPR171, FLG, PUF60, NUP93, HECW2, PLPPR3, DNAJB1, PABPC1L2B, PABPC1L2A, KRT15, SART1, RAB2B, DSC3, SMYD4, SDR9C7, TM7SF3, GBP6, EMP3, EVPL, TBC1D29P,
MSTN, TSEN34, ZNF23, TMEM164, HBQ1, LTN1, SULT1C3, LANCL3, ZNF546, ZNF106, GOLGA8R, GOLGA8N, TANC1, IL18RAP, ROS1, OLFM2, NODAL, PARG, ADAMTSL4-AS1, ST8SIA3, TFE3, TEKTL1, SAMTOR, STAB1, CYREN,
ARRDC1-AS1, HAS1, RNF151, THUMPD3, LRFN1, BAALC, PAF1, FAR1, NCAM2, ZW10, KCNAB2, STRN, SPRR1A, ELAC2, TFAP2B, KCNV2, PCOLCE, GATA6, PABPC3, LY6D, PLAAT4, ZNF485, TIMM13, ATP13A1, PCDHGA1,
ARHGEF26, VGLL3, MRC2, SENP6, RESP18, GMCL1, LYNX1, PPP1R17, FLACC1, RPS5, EIF2AK3, ZNF766, PCOLCE2, OIP5, GCNT7, C6orf58, AHCTF1, BAIAP2, CC2D1B, SH3BP4, DMRT2, SLC5A7, CD82, MINK1, VPS13B,
DNTTIP2, RNF103, TEP1, ITIH6, TRIM41, AZIN1, MMP16, TDRD12, CDH20, CDH4, TFAP2A, TXNDC17, TRIML2, GOLGA7, GOLGA7B, ASB12, MTMR8, PLEKHN1, TBC1D2, EPHX3, ATP8A1, EEFSEC, EMG1, SYNDIG1L, XKR7,
SNTA1, LOC101060817, EIF4EBP3, ZBTB34, NASP, LRRC37B, KRT13, TAFA5, DDX54, BTN1A1, NCKAP1, KRT6B, S100A8, MLPH, CRABP2, UNC45A, GIN1, OR5T3, NLE1, NOP2, WRNIP1, RPL17, MCM10, GTF3A, GSTCD,
PPIC, TMEM108, NXPE3, FA2H, GPC1, FGFBP1, LOC644070, HOXB1, SCEL, NAF1, NRSN1, S100A2, ZUP1, ACOX3, SLC26A11, ENTPD2, PCMTD1, GSDMC, KRT14, C10orf95, CCR2, CENPM, IRF1, SHLD2, SLC75A1,
WEE2, USP43, NBPF4, NBPF6, AP3S1, CSNK1G1, ECE2, ZNF444, NXPH1, ZNF213, FGD4, AP4B1, SETD5, RBM33, PRORP, RHPN2, DUSP15, SRSF4, HNRNPR, C16orf95, TTC31, SDR16C5, BCL2L14, KRTAP22-2, EGLN3,
ZNF185, SLC17A3, ZC3H6, FSD2, MROH1, TJP2, ENTPD8, HEATR1, DNAH6, TMA7, ZNF695, SETD4, KLF16, JUN, ZNF404, RBBP9, HYDIN, ENPP7, TMEM235, POLR3C, DHTKD1, FSCN1, GTPBP1, CCN1, MBLAC2,
CALCRL, GRSF1, SLC7A3, SERPINB8, SNX18, TMEM243, LINC01546, KRT75, SOX6, OAS3, CXCR3, SLC34A1, TRIM49C, BCL9L, SEL1L3, PRUNE1, INPP5F, GRAMD2A, FZD8, WDR62, PTCD3, KRT36, ARHGAP31, ADCY7, L1TD1,
PINX1, HMBOX1, CTDSPL2, ZNF628, HMGCS1, GLYATL2, AUNIP, MAP4K5, OTULIN, RPL28, ENDOU, EID2, EMC8, PTF1A, SOX2, PTPRQ, MCM2, LGI3, HSPH1, GPR108, GCH1, MRPL32, TTC19, EIF4B, KRT6C,
KRT6A, RASSF9, MRPS15, OSBPL11, PLA2G6, EFCAB5, GNA13, SMARCC1, S100A9, LYRM4, DSC2, EPB41L1, DDX6, MYF5, IRAK4, CHAC2, NDFIP2, UGDH, RPP38, NWD1, TEX14, WNK1, UFSP1, WIPF3, ZNF76,
SYDE2, LRRC26, PRR12, ZCCHC17, CZIB, ALOX5, ZNF740, DEFB119, KLC3, POU1F1, RHOXF1, C18orf63, YBX3, SLBP, CHRNA10, SFN, EIF3F, NTN3, PLRG1, MEF2A, BNIP5, SSTR2, DTL, LMBR1L, ADRA2C,
CAV2, PKP1, AGBL1, OTOP2, SLC1A4, SQSTM1, KRT76, P4HA2, C14orf39, ASH2L, GRK7, MIRLET7BHG, LPA, ATPAF1, RETREG3, CCR3, MED26, KIAA0825, MAPK8IP1, OVOL1, KCNE1, DSG1, C10orf126, SLC41A3, BPNT1,
SPMIP5, KLC2, TTLL13, ATXN7L3, RALGPS2, COMMD5, KNL1, REST, TTC23, DLX3, CIAO3, FOXF1, FLNA, PPARG, GNL3, SDC1, MEIS1, DDB1, HOXA3, CNPPD1, RPS6KB2, ARHGEF38, AZIN2, ZKSCAN2, RGS5,
CYSLTR1, CEP20, RNF212, OSM, ZFP36, ZNF277, COL13A1, C15orf40, RXFP1, TLE3, ZNF286B, SLC13A4, G6PC1, SLITRK6, ZMYM2, SH3GL1, CDR2L, PPP1R21, SLC68A1, OTUD4, HSD17B12, CCND2, IQCJ, MLF1, NPFFR2,
ARHGAP11A, LOC102725513, ANKRD35, EPCIP, TNFRSF10A, GFOD2, IMPDH2, ZNF558, KTI12, RPS16, LRRC74A, KLF4, CCDC106, EI24, DEFB133, FABP5, KLHL7, FOXJ2, ATF5, SLC37A3, DDX21, VPS26A, KRT25, HACD1, RPL7A,
VASH2, CRAMP1, CDH9, LOC102723475, ADAMTS7, CCDC157, SLX4IP, CMC4, SCML2, GATAD2A, CAND2, CARD6, GPR176, ARMC9, ZNF622, STEAP2, DDX19A, DCAF13, ZNF584, TBC1D26, ASTE1, NOL8, CDK2, PUM2, MRPL44,
TRPT1, OTUD3, SPINK7, B3GALT4, FAM184A, CPSF4L, RNF126, SIRT1, SLC35E2A, NLRP3, NSDHL, MDN1, BCDIN3D, IL15, CHRDL2, JUP, ADH7, TMEM229A, PKP3, LNP1, CFAP221, CLBA1, RASAL1, IMPA2, COPRS,
TBL3, KBTBD7, TMEM156, AP1M1, CCDC7, GPR158, CGREF1, RRP9, MMP21, CENPE, ARL14, MARS2, USP18, PRICKLE2, TRIM37, MRGPRE, TMEM68, EFCAB14, SLC7A6OS, OR10G3, KRT74, DCDC2, MLXIP, TKT, SYNE2,
COMMD2, SACK1B, GOLGA6L2, DCTN2, HSPD1, DNAJC27, DYNC1I2, HSPA1A, NLRP11, S100A14, THADA, ZNF142, ZNF713, NOM1, SERPINB5, TULP2, SMARCAL1, KHDC4, LMNTD1, TMEM260, RNF25, HK1, FAM120C, MTFMT, MAML2,
RAB28, EBPL, TIMELESS, DIS3, NPIPB8, PRRX2, HSPA1B, PNPLA5, NPIPB15, CMSS1, ZCCHC18, TTYH1, SOS1, DMRTA1, NDUFA7, STK24, C6orf132, GTPBP10, BHLHE23, HAUS6, GPR160, MTMR2, SLC9A8, RBM7, MFSD6L,
RMI2, ORM2, GCSAML, ARFGAP2, CIMAP1A, EMCN, GRHL1, MCIDAS, BCL11B, ZNF502, POLR3G, FAM170B, CAVIN1, ZSWIM8, RYR2, TMEM168, ZNF691, SRSF7, CAPN6, APOC1, KRTAP24-1, MAML3, MROH2A, FAM131A, FKBP9,
INPP1, ATP6V1C2, CYB561D1, RBM12B, NAGK, STARD8, ASAP2, ZNF227, DNAJC19, ZNF669, PPIP5K2, SCGB1D4, RCOR2, SAMD3, PPME1, TMEM8B, AURKAIP1, RPS12, KCNK6, YBX1, AP3S2, DMAC2, FAM110C, HORMAD1, KLHL31,
MCM7, AFTPH, ANKRD30A, HPR, SHANK2, PDE11A, C1QTNF1, ZNF778, WNK4, CENPBD1P, SLC29A2, CREBZF, PRSS33, PSKH1, ZC3H13, LIN54, ZC3H15, MICALL1, E2F1, USP48, NUDT13, FMC1-LUC7L2, TSR1, LRFN2, RCC1,
PODNL1, POMP, BAZ2A, TSPAN6, KLHL38, PTCH2, TMEM43, IFT122, INPPL1, EIF4H, TBK1, ABLIM2, EIF4G1, NFS1, GEMIN5, PHF1, ARHGAP6, LGALS7, CASP5, SH3TC2, FAM86B2, FAM86B1, EEF2KMT, IBA57-DT, NAA80,
TACSTD2, AJUBA, SMYD5, NOP56, NEDD4, KCNQ3, KNTC1, FAM241B, REPS1, DUSP22, SEPTIN9, AGMO, APBB1, FAM120AOS, CLPP, ZBTB5, CLCN5, POLD3, MIEN1, SAXO2, OGA, OR1Q1, TIFA, PRDM14, RSPO1,
ANXA1, KRT83, NOP58, MAP10, INSRR, CARD11, CKAP2L, CCNB2, RNF26, EIF2B4, CCAR2, FSAF1, LARP1, BANK1, GJB2, LTA4H, RAB14, MON1B, SPC24, ZCWPW2, MAU2, RPL10A, SPACDR, NFE2L3, ARID1B,
PHLPP2, APAF1, PEX26, CEACAM4, AHNAK2, C4BPB, ZGPAT, CXXC5, SREBF2, MUS81, HIRIP3, TP63, RPL41, MTRES1, IZUMO3, EPS8L1, PJA1, TMCO6, KAT6A, CSTA, H2AP, WRAP73, NOA1, DEPDC1, AGAP4,
AGAP9, AGAP11, TADA1, UQCRH, MVK, DCHS1, MPHOSPH8, FGD1, SFMBT1, STK3, NSUN2, CTAGE1, MUC21, HINT2, CACYBP, PDPN, NUDT14, EXOSC3, CCP110, SFT2D2, ATG4A, BCL11A, PCNA, TSEN2, RABGGTA,
SLC25A12, SMARCA5, RNF113A, NDUFA8, SFSWAP, TRAPPC12, RACGAP1, NMT1, RPL21, AP4S1, JAM3, ACAD9, CEP95, POGK, TFDP1, RGS19, EIF6, MIEF1, TAF4, PPP1R36, TYW3, SPATA9, SH2D3A, WDR3, KIF11,
LHFPL4, CIB2, INTS6, NDUFAF3, PTDSS2, CRELD1, GPSM2, STPG3, SPMAP2, SLC15A3, TNFSF4, ST3GAL4, CDC25C, PRG4, GALNT5, EZH2, ESPNL, OR5T2, TMEM202, PRSS35, NPIPB11, KLHDC3, ZBTB7A, SRPK1, RASA2,
GREM2, TMEM151B, ATG16L2, PLCXD2, MAT2A, PDAP1, MTG2, ZBTB7B, TNFRSF19, RPF1, SPATA2L, RINL, TRIM29, PSMD6, LINC02907, LRBA, CDC50B, ERC1, CCT6A, HOXB7, CEP170B, IDH3A, HSPA2, KRT77, BLTP3A,
PARP2, TGFBR3, LINC02693, SFRP5, BCAS4, ARAP2, SETD7, ANKRD22, PRODH, TMEM218, TDRD7, ANKRD23, BST1, ELP5, GPR135, PLK1, WDR7, CLASRP, VWA2, C1QB, BIRC5, PLCD1, TMEM215, HMX2, NGFR,
MRPL54, MED1, KCNH7, GINS3, SERPINB2, BAK1, FKBPL, CNOT12, P3H2, ZNF596, RNF44, LAMA1, JAML, PRR9, SORCS1, UBA1, TRAF3IP3, DIS3L, NPIPB3, NPIPB4, CD274, PTH1R, CBX2, CDV3, LAD1,
NTPCR, C1QL2, HSPBP1, NEMP1, KBTBD6, MRPS31, KRT5, TYW1, SEPTIN10, MYSM1, PPP2R2B, RNF141, BICD2, FBXO44, PADI3, ASIC3, AMN, SEMA5B, CCDC47, RC3H2, TIMM17B, UBR7, SLC10A6, MCMBP, TESK2,
ADTRP, B3GLCT, STK33, RFNG, NDEL1, RPL4, TXN, METTL27, PCBP1, C16orf54, CDC27, KRT24, PPL, C19orf25, DAND5, RASSF8, HOMEZ, EDC3, DMRTC2, TTC8, PPP2R5B, REEP4, LY6S-AS1, DRC7, ENHO,
MMAA, SMAD9, COMMD10, FAM135B, NPIPA5, NPIPA7, NPIPA1, NPIPA3, LIPE, MFNG, CYP7B1, SPRR3, FIP1L1, UBAC2, DAPL1, TNIP3, BARD1, ADRM1, PTPRK, TRIM51, TADA2B, TMPRSS11E, GREB1, RNF20, PES1,
THNSL2, SPAG16, CCR7, PRPF6, MT-ND3, RBM23, TFPI, SREK1IP1, LRSAM1, KLK9, ZC3H11D, DHX36, PRDM15, GRM5, SRCAP, TBX19, GDF3, GPR50, NR3C2, AGK, ZSCAN22, S100A7, PFN4, UQCC3, POM121L2,
DMKN, RSL24D1, SON, PDCL2, C14orf119, CDKN2D, MRPL23, PZP, MRPL50, SLC16A9, SCN2B, OAT, ASIC2, PTK7, EIF2B3, GSC2, RPS15, IFNAR1, PITPNC1, NUBPL, TFRC, CECR2, HSBP1L1, TSR2, FGFR3,
SH3BP1, MYOM3, TIMP3, ARHGAP22, PAOX, CLIP3, HDDC2, SLC9A9, ZNF667, COX6A1, TTC24, MCHR1, NDUFV3, NSUN7, DIRAS1, U2SURP, SPAG9, OXCT1, SLC4A1AP, SLC35H1, PDPR, FUNDC2, ZNF688, DCHS2, TIMM8A,
TXLNA, MS4A6A, NCOA5, C2CD2L, FADS6, TRIM24, CDK4, LOC102725415, SLC35A3, ADAT1, BAP1, ATP13A2, MIPEP, CREBBP, PPP2R3C, GPR173, MRPL20, NRROS, DNM2, TIGD6, RPP30, CABP1, HAO1, RAB3GAP1, PYDC2,
MRPS24, ATP5PO, ZNF513, HID1, OTUD5, AQP11, GADD45GIP1, TRIP12, HEBP1, TRIR, BIK, ADAMTS10, AEBP2, THAP12, SULT1C2, GRB7, AP3M2, PARD3, NEBL, NAA15, PPWD1, MICU3, LOC100507670, MAB21L3, CRK,
SERPINB13, PLD1, KIAA1755, SMPD2, TMEM131L, HIGD1A, PCDHB7, BBS9, RBM3, SEC31B, ZNF322, MAS1L, NDUFA13, SENP2, EIF3C, REXO4, GASK1A, EHF, IFT20, SLC35F2, PIK3C2A, TNK1, NBL1, MTNAP1, PIGN,
MRPS28, ZC3H14, UGGT2, PIH1D1, LPCAT4, YAE1, NLN, MRPS7, PNISR, SAMD13, SZRD1, LINC01565, EFNB1, KRT38, SLC41A1, SYMPK, ZNF296, GLS2, NDUFA5, TIMM44, DSCC1, SLAMF9, ARFGEF1, SIN3B, FAM89B,
SELENON, TMX4, DNA2, VIPAS39, LRRN3, MTA3, GPX3, SLC25A21, KATNB1, CEP15, ZNF70, LHX6, DCLK3, LINC02897, RNF175, HAP1, LARP4B, NCKAP5L, PLOD2, GPAT3, INCENP, L3MBTL3, RPP25L, SPCS2, SUMO3,
TIPRL, ZNF33B, ZNF33A, SURF6, RPL13, MYNN, ZNHIT1, REPIN1, RPS6KA3, UPF3B, CHCHD2, GRWD1, MEGF10, QPCTL, DIPK2A, EPS8L2, IVL, SENP3, SDE2, PDCD1LG2, SERINC2, GPALPP1, FAM222A, ZNF530, DPPA3,
NARS2, SAMHD1, OXER1, RICTOR, C16orf46, MANSC1, FOXRED2, RPRML, MPL, CEACAM8, CRYBG1, LYSMD4, SERPINB4, AFF3, IL36R, ZNF717, SEC61G, LRRD1, SLC25A1, MRPL35, PACS1, RTP2, FADS2, KDM4E, HEATR6,
MPHOSPH6, AGO2, KLHL36, CAMSAP3, IFITM1, PABPN1L, ZFHX3, NAV2, KANSL1L, LRRC46, POU6F1, RALY, CBLL1, GRM8, USP9X, UBTD1, FDPS, SACK1C, RSPH14, HMCES, COX5A, CLIP1, COL25A1, MAPK13, CD44,
NYNRIN, RNF222, NYAP2, CES5A, CBR1, RPL26, SLC5A6, KCNA6, VAPA, GCNT2, FXR2, KIF1C, TRIM67, SH2D3C, ITIH5, KIF14, ZNF143, LRRC39, ZNF37A, FXYD5, RPS4Y1, RPS4X, CCDC160, POLA1, HCCS,
CERS4, LARP4, TENT4B, OR52E2, PDZRN3, JAKMIP3, PSIP1, SNHG28, PRR7, RLIM, IL18, SERINC4, BUB1B, KMT5B, TMX2, ITPR3, CFAP126, UTP18, FIGN, DCAF11, DDX46, PRR25, EIF3CL, TRMU, DDIAS,
STXBP3, TP73, CHRM5, ABI1, VDAC2, UTP25, ZNF615, UBR3, RBMS2, TRPA1, FBXO33, ILRUN, KANSL2, DRD1, PLD4, ANKRD34C, APC, GTF2H1, ATXN7L1, C1orf185, RTP4, MAP3K13, ABCG4, SLC6A8, ANLN,
POLD1, FAM78B, ACCSL, ZNF862, TRIM68, GTPBP4, PATL1, TMPRSS3, PTGS1, MT-ATP8, TRAF6, ANKRD39, SERPINB3, TMEM266, ADGRF4, TENM2, EIF2S2, TRIP4, HSPB1, PVRIG, LYG1, NPR3, RHOH, ECM1, SSC5D,
SALL1, ADAM7, MX2, PTCD2, HSPE1-MOB4, IP6K3, DHX38, SMIM24, C2CD4B, RAPGEF5, OXSM, TSEN15, IP6K2, MRPL34, SACK1G, CHCHD6, S100A7A, DOCK11, GARIN5A, OR1S1, OR1S2, NR2F1, S100Z, GTF2F2, SHISA6,
FSTL5, RNF152, CBR3, PPP1R3C, ITGA11, HEMK1, PEX14, SLC26A6, ATP5PD, FLII, AFG2B, FAM217A, ZNF837, MAGOHB, REL, DMAC1, NADK, ITGA3, TRIM52, RPL26L1, FAT2, INIP, SERPINH1, DNER, MAGOH,
GDNF, TMEM177, PEX2, THNSL1, TRPM2, CDC20, SLC3A2, YAP1, HELLS, IGSF1, CDC20B, C2CD3, TTF1, ASCL3, CIBAR1, NQO1, GAL3ST4, SNORD21, VSIG8, NINL, ABCG1, C1orf116, ARHGEF10, PCYT1A, C12orf76,
PLEKHM2, CDAN1, MAP7D3, LOH12CR2, SERTAD2, HDIP1, LRRC28, SLC6A13, RASSF6, SLX4, LINC01558, PSMD2, PTPA, NUP58, GSDMD, PPP1R12A, PLEKHM1, PINK1, LLGL2, CLUH, ASCL4, CEP89, FEN1, CPOX, ASTL,
C17orf75, BAG1, COPS9, SCGB2A1, FAT1, ZBED4, SELENOT, SLC26A1, CCDC61, GALNT1, PPIL4, MAST2, SOWAHB, ZRANB3, RPS14, PPP1R10, TPD52L3, HLA-DOA, ETV3, TRPM7, MCU, ZNF354A, RPF2, DSP, MED18,
POM121, ZNF569, ERN2, DSG4, MTMR10, GGN, RPL23, UBQLN1, TRAPPC3, OCLN, COL28A1, HSF1, CDC42BPG, POLR2H, ZNF830, UTS2B, DST, EFCAB3, KCTD20, CNTN4, C17orf67, CHEK2, SLC66A1, DYM, TCP11L2,
LSG1, UBD, COL18A1, MSMO1, OR4C3, PARP16, KRT34, KRT33B, KRT33A, SIRT3, STRADA, NDUFAF1, HAT1, XKRX, SPON2, ACOT11, ZC3H7A, CHML, RGS9BP, ADARB2, SLC22A24, POLR1G, TGM3

Low expression (1199):
STAMBP PFKM CSDC2 FAM227A PON1 CUTA AP1G2 PIEZO2 HDHD5 CUL1 SEMA3A ZMYND19 ACCS TENM1 LRPAP1 SLC8A3 MSH2 TRAPPC2 PRKACG PLEKHG4 NUDT4 SLC15A1 NECTIN3 KIAA1958 SGMS2
LRRC66 RGL1 SELENOM TTF2 DDX24 USP13 PMFBP1 MRPL27 KLK10 STK32C ERP44 RAB11A BST2 STX17 CLRN3 TEX22 LAMTOR2 CALY CXCL11 PRELID1 FST SGSM1 TMEM223 PBXIP1 MKRN1
SLC38A2 RPS6KL1 DUSP6 SYVN1 PARS2 ITGB5 LIFR TXNRD1 RHOA LIF WASL FOXO3 LPAR2 PON2 IGFBP6 TPI1 DLEU1 MAS1 MFSD11 BMPR1B INHBA DCST1 SPOCK1 CTSD MAPK15
APOL2 SPRYD7 JTB HIBADH AXIN2 SIM1 PRSS40A PSME1 UGT8 ADAM15 TLR5 NCK2 NR2C2 LITAF TMEM67 CCDC82 KIF1B RAB4A CCT3 CCL17 RILPL2 CHMP1A PPIP5K1 CDS2 CLCF1
SPIB SERPINB6 RAB9A DCPH1 TBX3 ZFYVE1 SELENOP OBI1 ZP4 CNPY3 CAPN10 NAXD CNOT9 TMCC3 PCDHGB3 PPM1A PRDX6 MOGS GTF2H5 ITPA C11orf96 ELMO3 PRKRA LSR WDTC1
SDSL ASMTL CRCP ABTB1 RBM45 MOCOS FAXDC2 ESS2 CIDEC RHOU ALG13 ZNF251 TRIOBP SALL3 CREB3L1 NME9 LRRC8D PLAGL2 TNMD GOLIM4 ZFY CACNA1G TANGO2 NMI CRADD
ZKSCAN8 CHPF2 SMU1 TRPM1 TDRD10 LMBR1 GYS1 SCARA5 HECTD1 CCK TMEM176A PCGF1 ADCY8 NCLN PGF PPP1R13L SNX10 GARNL3 NRG4 SDF2 NCKAP1L BDKRB1 PRP4K SIRAL1 DNAJA1
NEXN YWHAH CNDP2 MAPK1 ATE1 GPR22 ANGPTL1 MPST PREX1 BOLA3 ZNF189 RASSF4 WDR11 MST1 MTX3 GNB1L DNAJB14 TNIK NXF5 PIK3R3 AGBL3 C9orf72 PPP1R3F CIMIP6 NBR1
ATG101 KHDRBS3 VBP1 FLOT2 ARSF VPS11 GPR180 FAM91A1 ANXA11 PLPP6 IFNGR1 SPRY3 C16orf86 RRAGA RRAGB RARB COG8 EFNA5 NAGA AGFG1 IL12A CPNE7 GAS1 SLFN12L ARHGEF2
RNASEK RPL38 GLT1D1 TMEM143 TAF12 ERLEC1 SCIMP AGPAT5 DEPDC1B OR10S1 SPCS1 CHST7 QPCT GMFG GMFB APMAP TICAM2 TMED7-TICAM2 ENKD1 STRC MUTYH PXDNL PEMT MN1 SAYSD1
CTSZ SFXN3 USP15 ZSCAN18 UBA5 CDK15 SRRM3 NFKBIA HMGCL BCAR3 RPS6KA6 PIGL RIGI TRAPPC4 SERINC1 ANKK1 RYR3 C3orf70 ARL3 OXR1 ACADS DCTN5 ZNF662 LOC102723812 BRWD3
KLB NRF1 GLCE APPL1 ARHGAP19 FBP2 CDS1 OR4K15 ZNF787 CCT5 INKA2 NOVA1 SSR1 DDX60L FAM171A2 BMPR1A KRABD3 MTHFS DPPA2 ALDH1L1 ESYT1 ECI2 SNX31 SFRP1 ADPGK
YIPF3 LRP5L IPO5 TRIM47 ARHGAP29 TECPR2 NKAPD1 DTNBP1 EDEM1 PLAA SPAG17 MICAL2 TPRA1 PPID ADD1 OR2D3 TNFSF10 ROCK1 ARPC5L ARPC5 KLF6 KIFC2 DRG2 GOSR1 PDCD6IP
ENTREP3 CLPB RAPGEF6 GABPA SMAGP SCARB2 RBM39 ARPC2 DACH2 CFAP46 DNAJB7 SDC3 KBTBD2 CTSA COL6A2 BLOC1S1 FCMR GALNT2 ARPC3 RPA3 MGRN1 ZNF790 ZBTB4 SCUBE1 LRRN4
TUBA1B COA1 LOC102725420 NDUFAF7 ITCH B4GALT3 GNB4 ADAP1 NAA35 CYP24A1 PHC1 DRC12 HLX CHODL LOC100506403 PPM1K COMMD3-BMI1 PARVG DRC9 RGP1 LINGO2 ATP2A3 CATSPERG FRRS1 CTSV
PTGR2 RGS22 DCBLD2 NOS2 UNC5CL RIPK2 CRAT FUT8 STAMBPL1 TK2 PNPO UNC5D CNNM1 ACADL ADAMTS4 ELOVL3 ZNF318 PEBP4 CRYM C2CD2 SLC13A3 NUDCD1 DSCR8 DCTN4 LSM7
PTPRM PKN1 ZNF860 C12orf42 NKAIN1 CASP10 AKNAD1 PCDHB5 FGD6 ZNF831 ALDH3B1 ARHGAP26 CCDC134 USP40 RAB1A DFFA TCP10L2 SYNJ1 ACP1 ELOVL2 FHOD3 KCNK16 FRMD7 ACSL4 ITGB4
TUBE1 H6PD SFMBT2 GAPT SLK TRPC4AP PCDHA4 SLC35B3 RNF144A TWSG1 GRHPR ECE1 SGPL1 SCYL3 CHRNB3 ARL6IP5 PRR15L HLCS ACIN1 GARIN2 ILK AAMP DDX20 BMPR2 DOCK8
GPR153 GPR101 S100A1 PAPLN IL23A ACAA1 NAP1L5 MAP3K9 STX8 CTSO FZD10 MELTF SPCS3 LRRC3B IDNK FMNL2 SPNS1 FOSB RRP15 NDFIP1 ANXA5 PIERCE2 METTL4 MSRB2 HJURP
IL20RB CHST2 PCSK6 ZBTB20 RESF1 ERGIC3 ARFGEF3 LMAN2L CYSLTR2 BRAF FMNL3 USP16 ENTPD4 TPMT SLC25A11 ABCG8 PFN2 XYLT1 PXDN CDK2AP1 SNAP23 HAPLN3 CDK14 PTPRJ GLIPR1
AFF2 GPLD1 SPATA12 TRAPPC13 STRN3 DPPA5 MAP2K5 GFI1B ELOVL6 NUDT9 LRRC49 PDE8A PPP1R12C TRPV4 ITGBL1 SLITRK4 LRTM2 MYO5A PIP5K1A NSUN5 WNK2 ATP8B1 NPC1 STX3 MYO1E
MALRD1 FETUB PPCDC AKR1A1 STARD3NL GPC4 TFG NHSL2 FES SLC6A9 AP2M1 ARL10 IGDCC4 CD74 SFT2D1 USP2 ORAI2 EIF2AK2 EXOC6 PP12613 CASP16P UGCG RNF139 ADGRF3 RNFT1
FAM241A KCNJ5 ALKBH3 GASK1B SPATC1 GDAP1 ACTR3 TMEM64 WFS1 JAK2 ABHD15 EVI2B CSF3 PPM1L FRMD8 RAPGEF1 CCR6 ZNF768 MVP PPIAL4D PPIAL4G REEP6 NKX2-2 OR13C3 ZDHHC17
GAN UBE2D4 UBE2D2 UBE2D3 UBE2D1 RBMS3 SIRAL2 YIPF6 FN3K UBE2G2 GLI1 BAMBI CDC50A SHC2 MPDU1 DACT1 ANKRD40 CCT2 CASP9 M6PR EMC10 P2RX2 MXD1 ATP13A4 WDFY4
BIN1 BEGAIN FNDC3A CASP12 ATP7A TGIF1 CCDC88B CCDC117 PARK7 POLG NHLRC3 PHLDA2 PARL ARSA LGR5 MIR1915HG MINAR1 ANP32A TMSB15B ASPA ZP1 CCNB3 PLCG2 CLRN2 BMI1
SCP2D1-AS1 IPPK TMED8 CEP70 LXN TAF6 HIKESHI ALPL ARMCX4 TMEM38A MPEG1 PREPL BSX SLC9D1 SMPD1 ESYT2 TMEM18 F3 FRMD4B SLC16A12 DCAF8L1 PDK1 ABCC9 CSTPP1 ST6GALNAC6
STS HEPACAM2 GAD2 XKR4 PRKACA PDZD8 WNT10A PALM KIF9 SHLD1 MZF1 GUCY1B1 COL11A1 GCLM PRKN CLIP2 GTF2A1 DFFB TET1 CFAP52 SLC9A2 EPHX4 TCHP KCNJ4 SNAPIN
TSPAN33 NPHS1 CT83 TREM2 ADAM17 PSMD10 BNIP1 HPN SLAMF6 C22orf15 SPMIP7 CALR TGFB1I1 HIP1 GMPR UQCC6 WDR77 ESD UGGT1 CLTA NLRC4 ANKRD12 SNX4 CDKL3 CLHC1
MCF2L SNX2 ACTR3B CXCL12 SIGLEC9 ATF3 TMEM125 CLGN CARD14 RGL2 NELL2 AADAT AGBL4 MGAT4C HCK FOXP2 ZNF581 METTL16 SP110 RRH BMP1 RTL9 AOC1 TM2D2 MTBP
NSF DIAPH1 CCDC42 IGF2R NEUROD4 TMEM115 SLC16A7 TMX1 GLO1 TLN2 SPMIP3 VSTM5 KCNN3 USP12 USP46 ASAH1 UVSSA FADD LINC01600 DEPDC4 MTX1 HACL1 TMEM106C NME7 ALDH18A1
ZNF350 TMEM175 FKBP2 ANXA6 MGAT1 ACTL8 KCNRG TMED1 ARID3A LRCH1 LOC102724825 ADO DDX10 BAG2 USP53 PPP1CA SCN3A RETREG2 SH3RF2 CGGBP1 TPGS2 CLMN TOP3A SLC5A11 HCFC1R1
IL24 ARL5A ARL5B SMCHD1 NAP1L4 PDIA5 SUPV3L1 STX5 PGRMC1 CAMK1G CCDC180 SOS2 TNS3 NIT1 ADD2 C7orf57 TMEM248 TMED2 CHAMP1 MRS2 BTG3 PAK1 NUP62CL COL9A3 DENND4B
CACHD1 MMP3 SYTL4 DNAL4 LOC101929829 ZFPM1 GPR19 KCTD6 TBCB SPTAN1 ENTHD1 SETDB1 EFCC1 MAPRE3 TSPAN13 DHDDS ATP2B1 C2orf15 CARS1 WDR43 DPM3 AGGF1 SIGIRR HSP90B1 SAT2
TTI1 C11orf52 GOLM1 CAMK4 NFATC2 F5 LRRC45 PABIR2 PUS3 FHIP1A NCSTN NEU1 SLC25A36 ENPP5 JADE3 SIL1 IGFBP3 OSBPL8 LOC101060835 UAP1 ELL3 RELB NMT2 ARHGEF39 EIF3L
ADAM8 LDLRAP1 VDAC3 TRIO SULF2 PRKCZ KAZALD1 MPPE1 CYP26B1 DCAF4L2 MFSD6 ADGRG5 LIX1 STAT4 RO60 DGAT2 MYEOV PEX11B KYAT1 ADA2 ENPEP GPATCH2L TMEM255B PDE6D LILRB5
CEP97 GUSB SLC10A4 KLHL20 ASIC4 KLHL11 PEBP1 RERG MSL3 PHF19 DDAH1 FUOM MOSPD2 MACO1 RTL8B RTL8A RTL8C CDC34 ATG12 RSPO3 RINT1 BTBD7 ELMO2 ZNF19 TES
IFIT3 NME8 SAV1 RASGEF1A ACOT2 ACOT1 TBC1D1 TST C22orf23 SLMAP SPTBN1 CRH ABCD2 FOXN3 FUCA1 TRIML1 ACOT12 VAMP4 TMEM94 CLCN7 SORCS3 KCTD3 ACLY DYNC2I1 MEIS3
ST3GAL2 GFRA2 UPK3B KIAA1549L LOXHD1 ADCY2 IL15RA PCYT1B DSE SMIM19 SEMA3G ATP6V0D1 RTL10 SYNC FKTN SEPTIN8 ZBTB24 DSN1 LMAN1 CCDC91 COMMD9 CTXN1 PCDHB15 CDK12 ACO1
WNT9A AMBRA1 VEGFD FKBP7 RAB41 ZNF540 KRT37 LGI1 WDR31 IFNG NAAA MIR1-1HG ZNF248 WDR86 LMBRD1 MAP9 METTL15 DEFB118 ADPRH CORO7 DCUN1D1 SLC71A2 MYLK3 GCSAM PGM1
FAM167A RECQL CORO7-PAM16 KATNBL1 PPT1 ASB7 ATRNL1 DYNC1H1 HPS6 TSPAN4 DTNB NUFIP2 KCNA2 USP4 TXNDC12 AHRR GNRH1 TNFRSF9 B4GALT2 TLR3 ADD3 TNFSF14 CCNI2 SEMA4G ACSS2
TRIM61 CTBP1 PDE4DIP GSTM2 HCAR3 HCAR2 MAMDC4 PSMA3 GAL3ST1 PPP1R3B TTC17 BCAR1 BRINP3 SUMF2 ALDH1L2 NSUN3 NLRP14 HSCB MPRIP IL25 ASB6 IFITM5 KLHL8 ENY2 MYH10
ADGRE3 SANBR SLC24A3 PTGR1 CYTH1 GLRA1 RABL2B XPO6 KCNA10 RILP SFXN4 SEPTIN6 SEPTIN11 NTN4 PRR32 SPATA6L FAM185A ASB8 ADPRM MBTD1 RBM47 IL33R HOXC8 USP42 CHKA
PDE4B ARSB VPS9D1 CA11 ZC3H3 LRCH4 MYMK GIMAP2 MANEA HIC2 CHRNA1 DAP CD163L1 GLCCI1 MS4A8 CANX CD151 PPTC7 POLR3B GRIP1 PRRT3 ACBD4 MAGI3 IFT81 B3GAT3
JPH2 TEKT1 IQCC GALT MED20 NAALAD2 C3orf52 HSD17B14 VIP DCTN6 MAPK8 SLC45A4 CNNM4 CCDC70 HPGD PAG1 CLPTM1L SPATS2 ACAA2 RABL2A CRTAC1 TSPAN14 DGUOK B4GALNT2 SPSB2
ZNF550 ATP2B3 RSPO2 IMMP1L MAGEE1 GCAT POMT2 DNAH1 RNF7 PFDN5 ZXDB ZXDA ACOT9 AMD1 NOX5 NDRG2 USP21 SLC20A2 CFL2 HYAL1 IFI44L ZC3H7B TRAPPC5 GPER1 TEX2
SYT14 PHYKPL PKIA CASP8 GPRC5C ILDR1 CBX7 PICALM RRM2B TM6SF1 SAC3D1 ALCAM CCDC85C SIGLEC14 QSOX2 MAP3K20 POFUT3 EID2B TASOR FUT6 FUT5 FUT3 CNOT4 MSN WNT2
SLC47A1 PPP3CA PIGX LDLRAD3 MITD1 LSM5 RHOBTB3 ACSM6 WNT8A EPHA6 ZSCAN32 SWAP70 MEN1 PTS SLC6A6 ITSN1 VPS18 NXNL1 MIA CLDN3 PLAU PRR23E TSC22D4 BTN3A1 PNPLA1
EPN3 GSTK1 PCDH11X ACSS1 IFI44 NQO2 TSPAN31 PRDX4 GNB1 GNB3 GNB2 KCNJ8 PNMA2 FCRL5 KIAA0513 WDR89 VPREB3 IL4R RGS6 GPANK1 ADGRE5 ABHD3 ZNF654 CFAP47
